# negative regulation of synaptic transmission, dopaminergic

Organism: Mus musculus
Source: Gene Ontology annotations
Aspect: biological process
Evidence codes: IBA biological aspect of ancestor; IEA electronic annotation; ISO sequence orthology

Any process that stops, prevents, or reduces the frequency, rate or extent of dopaminergic synaptic transmission, the process of communication from a neuron to another neuron across a synapse using the neurotransmitter dopamine.

Genes annotated directly (4):
- Ptgs2 (prostaglandin-endoperoxide synthase 2): involved in, ISO
- Kcnq4 (potassium voltage-gated channel, subfamily Q, member 4): involved in, IEA
- Pmch (pro-melanin-concentrating hormone): involved in, IBA; ISO
- Slc6a4 (solute carrier family 6 (neurotransmitter transporter, serotonin), member 4): involved in, ISO; IEA

Identifier: GO:0032227
Synonyms: down regulation of synaptic transmission, dopaminergic; down-regulation of synaptic transmission, dopaminergic; downregulation of synaptic transmission, dopaminergic
Parent terms: is a regulation of synaptic transmission, dopaminergic; is a negative regulation of synaptic transmission
Regulates: negatively regulates synaptic transmission, dopaminergic
